abemaciclib
Homo sapiens, DrugCentral

Targets (6):
- CDK1 (cyclin dependent kinase 1): pIC50 5.82; kinase
- CDK4 (cyclin dependent kinase 4): inhibitor; mechanism of action; pKi 9.222; kinase
- CDK6 (cyclin dependent kinase 6): inhibitor; mechanism of action; pKi 8.62; kinase
- CDK7 (cyclin dependent kinase 7): pIC50 6.52; kinase
- CDK9 (cyclin dependent kinase 9): pIC50 7.24; kinase
- KCNH2 (potassium voltage-gated channel subfamily H member 2): pIC50 4.96; ion channel
